# PLAG1 human tf ARCHS4 coexpression

Organism: Homo sapiens
Source: Enrichr library ARCHS4 TFs Coexp
Set type: genes whose expression correlates most with the named gene across public RNA-seq samples
Resource: http://amp.pharm.mssm.edu/archs4

Genes (299):
ABC7-42418200C9.1, ABHD18, AC002429.5, AC006509.7, AC008686.1, AC067940.1, AC073055.2, AC092066.6, ACTR3B, ADGRF3, AFMID, ALG14, APOBEC3D, APOOL, ARHGEF10, ARHGEF26, ARID3A, ARK2C, ATAD3C, BCDIN3D, BICRA, BMPR1B, BPNT1, BROX, BTBD7P1,
BTN3A2, C12orf57, C19orf48P, C2orf92, CACNA1A, CADM1, CCAR1, CCDC150, CCDC57, CCNB3P1, CCNL1, CDC5L, CDIN1, CDKL1, CEP41, CEP43, CFAP251, CHST5, CIBAR1P2, CICP27, CIMIP2A, CMB9-22P13.1, CNNM2, CNR2, CNTLN,
COG8, CPEB1, CRIPT, CSKMT, CTA-276O3.4, CTD-2062F14.2, CTD-2521M24.4, CTSLP2, DAW1, DCUN1D3, DMC1, DNAJB5P1, DNASE1, DNMT3A, DORIP1, DPP6, DPPA4, DTD2, DYDC1, EEF1B2, EIF4A2, EIF5AL1, EMX2, EYA1, FAM124A,
FAM184B, FCGR2A, FEM1A, FKBP9P1, FOXP1, GBP1P1, GCM1, GDPGP1, GFOD1, GJD2, GMFB, GMPSP1, GNL3, GPLD1, GPR35, GPR83, GPR85, GSTT4, H2BC26, H4C15, HEPACAM, HES7, HMGN1P14, HNRNPA1P40, HNRNPA1P54,
HS3ST1, HTATSF1P1, HYPK, IBA57, IRF2BPL, KB-1980E6.2, KBTBD7, KCNJ2, KCNJ3, KLLN, LCMT2, LIN52, LIPH, LPIN3, LRRC36, LRRC37A, LRRC69, LYPD4, MAGED4, MARCKSL1P2, MARVELD2, MARVELD3, MAST4, ME2, MEMO1,
MIX23, MIXL1, MLLT3, MMAB, MMACHC, MOGAT3, MORC2, MTCO1P22, MTHFD2P1, MTRNR2L3, MYADML, MYO10, MYO15A, MYO3B, NAALADL2, NABP1, NACA4P, NAP1L4P3, NDUFV3, NEK8, NEUROD1, NIFKP4, NKTR, NOG, NOP56,
NPFFR1, NTNG1, NUBPL, OLA1P3, OSBPL6, PAQR5, PAQR7, PCDHB1, PCNX2, PDE11A, PDGFA, PDZD7, PFAS, PGBD4, PGM5P2, PIAS2, PIGX, PLD5, PLEKHA3, POLI, POU2F3, PTGIR, RAB12, RABGGTB, RAD52,
RAD54L2, RBM22P2, RBMX, RGS16, RHD, RHOXF2B, RIC3, RMND5B, RNF122, RNF150, RNF168, RP1-34L19.1, RP11-111M22.2, RP11-113I24.1, RP11-154D6.2, RP11-179A10.2, RP11-24B13.2, RP11-290O12.1, RP11-324H7.1, RP11-329N22.2, RP11-354K4.1, RP11-358L22.2, RP11-484L7.1, RP11-566K19.12, RP11-628J14.1,
RP11-701H24.9, RP11-90H3.2, RP11-93O17.2, RP3-455H14.1, RP4-569D19.5, RP5-875O13.7, RP5-928E24.4, RPAIN, RPGRIP1, RPL12P38, RPL15P1, RPL17-C18orf32, RPL17P25, RPL23A, RPL23AP48, RPL31P28, RPL38, RPLP0P2, RPS2P45, RPS3AP46, RPS6KA6, RPS7P13, RPSAP48, RSKR, RTL1,
SALL4, SCLY, SCRG1, SCUBE1, SCYL3, SENP2, SETP5, SHOX, SIX3, SKIDA1, SLC25A45, SLC25A48, SLC2A4, SLC4A1, SLC60A2P1, SLITRK2, SLITRK4, SLITRK5, SNHG32, SPATA17, SPATA4, SPMIP8, SPPL2B, SRGAP1, SULT1A1,
SUZ12P1, SYCP3, TAF1D, TIMM50, TMEM68, TNFSF13B, TRIM13, TRIM72, TRIML2, TSLIG1, TTC17, TTC28, TUBGCP5, UBAP2, UBE2I, UBE2Q2P1, UBE2Q2P2, UBTFL11, UBTFL9, USP27X, USP8, VDAC1P8, VRK3, WBP1, WIPF3,
WNT3, YIPF4, YY1, Z97634.3, ZBTB8A, ZC3H8, ZFAND6, ZNF26, ZNF268, ZNF302, ZNF333, ZNF347, ZNF382, ZNF397, ZNF414, ZNF493, ZNF557, ZNF578, ZNF66, ZNF688, ZNF70, ZNF891, ZNF99, ZSWIM1
